PPP1R15A
Homo sapiens, Harmonizome dataset Pathway Commons Protein-Protein Interactions

protein phosphatase 1, regulatory subunit 15A. This gene is a member of a group of genes whose transcript levels are increased following stressful growth arrest conditions and treatment with DNA-damaging agents. The induction of this gene by ionizing radiation occurs in certain cell lines regardless of p53 status, and its protein response is correlated with apoptosis following ionizing radiation. [provided by RefSeq, Jul 2008] (NCBI Entrez Gene Database, 23645)

Link: http://www.ncbi.nlm.nih.gov/gene/23645
Set type: interacting protein
Association: protein-protein associations from low-throughput or high-throughput protein-protein interaction data
Measurement: association by data aggregation

Genes (28):
- BAG1 (BAG cochaperone 1)
- BCAR1 (BCAR1 scaffold protein, Cas family member)
- CAND1 (cullin associated and neddylation dissociated 1)
- COPS5 (COP9 signalosome subunit 5)
- CTBP2 (C-terminal binding protein 2)
- CUEDC2 (CUE domain containing 2)
- CUL3 (cullin 3)
- EIF2S1 (eukaryotic translation initiation factor 2 subunit alpha)
- HABP4 (hyaluronan binding protein 4)
- HSPA1B (heat shock protein family A (Hsp70) member 1B)
- HSPA8 (heat shock protein family A (Hsp70) member 8)
- IKBKB (inhibitor of nuclear factor kappa B kinase subunit beta)
- KIF3A (kinesin family member 3A)
- KMT2A (lysine methyltransferase 2A)
- LYN (LYN proto-oncogene, Src family tyrosine kinase)
- MYC (MYC proto-oncogene, bHLH transcription factor)
- POU3F3 (POU class 3 homeobox 3)
- PPP1CA (protein phosphatase 1 catalytic subunit alpha)
- PPP1CB (protein phosphatase 1 catalytic subunit beta)
- PPP1CC (protein phosphatase 1 catalytic subunit gamma)
- PPP1R1A (protein phosphatase 1 regulatory inhibitor subunit 1A)
- RAD21 (RAD21 cohesin complex component)
- SMAD7 (SMAD family member 7)
- SMARCB1 (SWI/SNF related BAF chromatin remodeling complex subunit B1)
- TGFBR1 (transforming growth factor beta receptor 1)
- TSN (translin)
- ZFYVE9 (zinc finger FYVE-type containing 9)
- ZNF512B (zinc finger protein 512B)
